Organism: Rattus norvegicus
Source: miRDB v6.0
Method: targets predicted by MirTarget, scored from 50 to 100; a score above 80 is most likely real

Predicted targets, score 80 to 90 (101):
- Aak1 (AP2 associated kinase 1)
- Abhd13 (abhydrolase domain containing 13)
- Abl1 (ABL proto-oncogene 1, non-receptor tyrosine kinase)
- Abr (ABR activator of RhoGEF and GTPase)
- Acyp2 (acylphosphatase 2)
- Amd1 (adenosylmethionine decarboxylase 1)
- Areg (amphiregulin)
- Arpc5 (actin related protein 2/3 complex, subunit 5)
- Atad1 (ATPase family, AAA domain containing 1)
- Atp1b3 (ATPase Na+/K+ transporting subunit beta 3)
- Atp2a2 (ATPase sarcoplasmic/endoplasmic reticulum Ca2+ transporting 2)
- B4galnt4 (beta-1,4-N-acetyl-galactosaminyl transferase 4)
- Bdnf (brain-derived neurotrophic factor)
- Bkgd (beta-keto-L-gulonate decarboxylase)
- Camta1 (calmodulin binding transcription activator 1)
- Cast (calpastatin)
- Ccdc174 (coiled-coil domain containing 174)
- Cdh1 (cadherin 1)
- Cdh10 (cadherin 10)
- Cdk14 (cyclin-dependent kinase 14)
- Cerk (ceramide kinase)
- Chchd2l3 (coiled-coil-helix-coiled-coil-helix domain containing protein 2-like 3)
- Chic2 (cysteine-rich hydrophobic domain 2)
- Chrna10 (cholinergic receptor nicotinic alpha 10 subunit)
- Csrnp1 (cysteine and serine rich nuclear protein 1)
- Dcaf10 (DDB1 and CUL4 associated factor 10)
- Deup1 (deuterosome assembly protein 1)
- Ebf1 (EBF transcription factor 1)
- Eeig2 (EEIG family member 2)
- Etnk1 (ethanolamine kinase 1)
- Etv1 (ETS variant transcription factor 1)
- Ezr (ezrin)
- Gls (glutaminase)
- Gnai3 (G protein subunit alpha i3)
- Gpr155 (G protein-coupled receptor 155)
- Gtf2h3 (general transcription factor IIH subunit 3)
- Hace1 (HECT domain and ankyrin repeat containing, E3 ubiquitin protein ligase 1)
- Hapstr1 (HUWE1 associated protein modifying stress responses)
- Hmgb1-ps33 (high-mobility group box 1, pseudogene 33)
- Hoxd10 (homeo box D10)
- Il33 (interleukin 33)
- Irak2 (interleukin-1 receptor-associated kinase 2)
- Jrkl (JRK-like)
- Kcnj14 (potassium inwardly-rectifying channel, subfamily J, member 14)
- Khdrbs3 (KH RNA binding domain containing, signal transduction associated 3)
- Kiaa1191 (KIAA1191 homolog)
- Klf10 (KLF transcription factor 10)
- Klf12 (KLF transcription factor 12)
- Klhl21 (kelch-like family member 21)
- Lin28a (lin-28 RNA binding posttranscriptional regulator A)
- Lin54 (lin-54 DREAM MuvB core complex component)
- Luc7l3 (LUC7 pre-mRNA splicing factor like 3)
- Lzic (leucine zipper and CTNNBIP1 domain containing)
- Mab21l2 (mab-21 like 2)
- Mea1 (male-enhanced antigen 1)
- Mix23 (mitochondrial matrix import factor 23)
- Mrpl45 (mitochondrial ribosomal protein L45)
- Mta1 (metastasis associated 1)
- Ndufaf7 (NADH:ubiquinone oxidoreductase complex assembly factor 7)
- Nop16 (NOP16 nucleolar protein)
- Nup153 (nucleoporin 153)
- Otulin (OTU deubiquitinase with linear linkage specificity)
- Paqr3 (progestin and adipoQ receptor family member 3)
- Pbx3 (PBX homeobox 3)
- Pcbp2 (poly(rC) binding protein 2)
- Pdcl (phosducin like)
- Pdyn (prodynorphin)
- Phf13 (PHD finger protein 13)
- Phtf2 (putative homeodomain transcription factor 2)
- Pip5k1a (phosphatidylinositol-4-phosphate 5-kinase, type 1, alpha)
- Pkn2 (protein kinase N2)
- Polr2b (RNA polymerase II subunit B)
- Ppm1b (protein phosphatase, Mg2+/Mn2+ dependent, 1B)
- Ppp4r3b (protein phosphatase 4, regulatory subunit 3B)
- Ralgapb (Ral GTPase activating protein non-catalytic subunit beta)
- Rb1cc1 (RB1-inducible coiled-coil 1)
- Rbbp5 (RB binding protein 5, histone lysine methyltransferase complex subunit)
- Samd12 (sterile alpha motif domain containing 12)
- Satb1 (SATB homeobox 1)
- Sema3d (semaphorin 3D)
- Serpine2 (serpin family E member 2)
- Shoc2 (SHOC2 leucine-rich repeat scaffold protein)
- Slc19a2 (solute carrier family 19 member 2)
- Slc22a22 (solute carrier family 22 member 22)
- Slc39a13 (solute carrier family 39 member 13)
- Smpd3 (sphingomyelin phosphodiesterase 3)
- Snap29 (synaptosome associated protein 29)
- Sptlc2 (serine palmitoyltransferase, long chain base subunit 2)
- Srsf2 (serine and arginine rich splicing factor 2)
- Stag1 (STAG1 cohesin complex component)
- Stk31 (serine threonine kinase 31)
- Surf6 (surfeit 6)
- Tgs1 (trimethylguanosine synthase 1)
- Thra (thyroid hormone receptor alpha)
- Trpv3 (transient receptor potential cation channel, subfamily V, member 3)
- Ttc3 (tetratricopeptide repeat domain 3)
- Ube2k (ubiquitin-conjugating enzyme E2K)
- Vmp1 (vacuole membrane protein 1)
- Zbtb14 (zinc finger and BTB domain containing 14)
- Zdhhc24 (zDHHC palmitoyltransferase 24)
- Zfp574 (zinc finger protein 574)

Predicted targets, score 90 to 100 (52):
Slc8a1 Cmc1 Acsl3 Nup160 C3h11orf91 Cxcl12 Fnip1 Kgd4 S100pbp Slc24a3 Zfp608 Rnf2 Pptc7 Kmt2e Zmat3 Clasp2 Pnn Bicral Bcor Lrrc4c Svip C2h5orf22 Nap1l5 Fip1l1 Hmgb1
Dgat2 Dlx1 Pou4f2 Arnt2 Znrf2 Sh3bgrl Snx2 Rb1 Mlycd Slc24a2 Tdp2 Ppp5c Dnajc6 Kdm1b Tmem185a Cep44 Ehmt1 Txnrd1 Mphosph6 Tdo2 Tgfb2 Supt16h Ptprj Tent5d Ubl3
Fkbp3 Rreb1

Transcript models since retired from RefSeq, score 80 or more (1):
- NM_139263

microRNA: rno-miR-1912-3p
